# GO0032420 stereocilium

Organism: Homo sapiens
Source: miEAA, miRWalk GO mature

microRNAs (21):
- hsa-let-7e-5p
- hsa-miR-98-5p
- hsa-miR-25-3p
- hsa-miR-142-3p
- hsa-miR-34a-5p
- hsa-miR-126-3p
- hsa-miR-92a-3p
- hsa-miR-16-5p
- hsa-miR-615-3p
- hsa-miR-31-5p
- hsa-miR-30a-5p
- hsa-let-7b-5p
- hsa-miR-335-5p
- hsa-miR-155-5p
- hsa-miR-19b-3p
- hsa-miR-331-3p
- hsa-miR-1-3p
- hsa-miR-15b-5p
- hsa-miR-484
- hsa-miR-21-5p
- hsa-mir-31
